Relations of Saccharomyces cerevisiae DAD1 in curated interaction databases, through Pathway Commons

DAD1 interacts with CCR4 (BioGRID) [PMID 29158339]; DSN1 (BioGRID) [PMID 21107429, 22885327, 25213378]; NAB2 (BioGRID) [PMID 19840948]; NDC80 (IntAct/BioGRID) [PMID 12925767]; SLF1 (BioGRID) [PMID 22271760]; SRP54 (BioGRID) [PMID 21765803]; SSA1 (IntAct) [PMID 19536198]; SSA2 (IntAct) [PMID 19536198]; TCP1 (IntAct) [PMID 19536198].